GO term: oligosaccharyltransferase complex
Species: Rattus norvegicus
Database: Gene Ontology annotations
Description: A protein complex that is found in the endoplasmic reticulum membrane of eukaryotes and transfers lipid-linked oligosaccharide precursor to asparagine residues on nascent proteins. The complex includes at least eight non-identical subunits. Different forms of the complex containing distinct subunits have been detected in mammals.
Identifier: GO:0008250
Synonyms: oligosaccharyl transferase complex; OST complex
Parent terms: is a membrane protein complex; is a endoplasmic reticulum protein-containing complex; is a transferase complex; part of endoplasmic reticulum membrane
Child terms with annotated genes: oligosaccharyltransferase complex A (9); oligosaccharyltransferase complex B (8)
Aspect: cellular component
Evidence codes: IBA biological aspect of ancestor; IEA electronic annotation; ISO sequence orthology; ISS sequence or structural similarity

Genes annotated directly (14):
- Stt3a (STT3 oligosaccharyltransferase complex catalytic subunit A): part of, ISS; IEA; ISO
- Ost4 (oligosaccharyltransferase complex subunit 4, non-catalytic): part of, IBA; IEA; ISO
- Stt3b (STT3 oligosaccharyltransferase complex catalytic subunit B): part of, ISS; IBA; IEA; ISO
- Trex1 (three prime repair exonuclease 1): part of, IEA; ISO
- Ostcl1 (oligosaccharyltransferase complex non-catalytic subunit like 1): part of, IEA; IBA
- Ostc (oligosaccharyltransferase complex non-catalytic subunit): part of, IEA; IBA; ISO
- Tusc3 (tumor suppressor candidate 3): part of, IEA; ISO
- Rpn1 (ribophorin I): part of, IBA; ISO
- Ddost (dolichyl-diphosphooligosaccharide--protein glycosyltransferase non-catalytic subunit): part of, ISS; IBA; ISO
- Tmem258 (transmembrane protein 258): part of, IEA; ISO
- Krtcap2 (keratinocyte associated protein 2): part of, ISO
- Magt1 (magnesium transporter 1): part of, ISS; IBA; IEA; ISO
- Rpn2 (ribophorin II): part of, IEA; IBA; ISO
- Dad1 (defender against cell death 1): part of, IEA; ISS; IBA; ISO

Genes annotated directly: part of, IEA (4):
- Tmem258l2 (transmembrane protein 258 like 2)
- Tmem258l3 (transmembrane protein 258 like 3)
- Tmem258l5 (transmembrane protein 258 like 5)
- Tmem258b (transmembrane protein 258 B)
